FAM123B
Homo sapiens, Enrichr library BioPlex 2017

Set type: proteins that physically interact with the named protein or belong to its complex
Resource: http://bioplex.hms.harvard.edu/

Genes (13):
FRMD1, FBXW11, IQCN, ZNF408, BTRC, TSPYL1, CTNNA3, TSPYL6, CPA6, TULP2, MRPL4, AURKA, AP2M1
